Disease: Meckel syndrome 4
Species: Rattus norvegicus
Database: Alliance of Genome Resources disease annotations
Description: A Meckel syndrome that has material basis in an autosomal recessive mutation of the CEP290 gene on chromosome 12q21.32.
Identifier: DOID:0070118
Synonyms: Meckel-Gruber Syndrome, Type 4; Meckel syndrome type 4; MKS4
Parent terms: is a Meckel syndrome; is a polycystic kidney disease; is a polydactyly; is a Encephalocele
Evidence codes: IEA electronic annotation

Associated genes (1):
- Cep290 (centrosomal protein 290): implicated via orthology, IEA based on CEP290 (Hsa)
